Alpha-oxidation of phytanate
Rattus norvegicus, Reactome, Enrichment Map gene sets

Identifier: R-RNO-389599.1
Note: members projected from human orthologs

Genes (5):
- Pecr (peroxisomal trans-2-enoyl-CoA reductase)
- Hacl1 (2-hydroxyacyl-CoA lyase 1)
- Slc27a2 (solute carrier family 27 member 2)
- Phyh (phytanoyl-CoA 2-hydroxylase)
- Aldh3a2 (aldehyde dehydrogenase 3 family, member A2)
